Eloa (elongin A)
Mus musculus, TransmiR v3, ChIP-seq

Level 1: binding at a predicted promoter (1):
mmu-mir-101c
